ER to Golgi transport vesicle membrane
Schizosaccharomyces pombe, Gene Ontology annotations

The lipid bilayer surrounding a vesicle transporting substances from the endoplasmic reticulum to the Golgi.

Identifier: GO:0012507
Synonyms: COPII coated vesicle membrane; endoplasmic reticulum to Golgi transport vesicle membrane; endoplasmic reticulum-Golgi transport vesicle membrane; ER to Golgi constitutive secretory pathway transport vesicle membrane; ER-Golgi transport vesicle membrane
Parent terms: is a transport vesicle membrane; is a coated vesicle membrane; part of COPII-coated ER to Golgi transport vesicle
Child terms with annotated genes: COPII vesicle coat (8)
Aspect: cellular component
Evidence codes: IBA biological aspect of ancestor; IEA electronic annotation

Genes annotated directly: located in, IEA (9):
- sar1 (Arf family GTPase SAR1)
- sec13 (GATOR2-SEACAT complex/COPII-coated vesicle component/nuclear pore outer ring WD repeat protein Sec13)
- sec2302 (COPII cargo receptor subunit Sec23b)
- sec231 (COPII cargo receptor subunit Sec23a)
- sec24 (coincidence detector Sec24/Sfb2 subunit)
- sec31 (COPII-coated vesicle-associated protein Sec31)
- sec71 (Sec7 domain-containing protein sec71)
- sec72 (Sec7 domain-containing protein sec72)
- vma21 (vacuolar H+-ATPase assembly protein Vma21)

Genes annotated directly: is active in, IBA (5):
- bos1 (SNARE protein Bos1)
- sec16 (multidomain vesicle coat component Sec16)
- sec22 (SNARE protein Sec22)
- uso1 (ER to Golgi tether Uso1)
- vti1 (SNARE protein Vti1)

Further genes annotated to more specific terms (1):
sfb3
